# PMC10968836__F4

Organism: Homo sapiens
Source: Harmonizome dataset PFOCR Pathway Figure Associations 2024
Set type: pathway
Association: protein-pathway associations extracted from figures in published literature
Measurement: association by literature curation

DR5 non-apoptotic signalling pathways (Pathway Figure Optical Character Recognition, )

Genes (9):
ATF2, CCL2, CXCR4, FADD, MLKL, RIPK1, RIPK3, SPHK1, TRAF2

Study: PMC10968836
Link: https://pfocr.wikipathways.org/figures/PMC10968836__F4.html
